# Elliptocytosis 1

Organism: Rattus norvegicus
Source: Rat Genome Database disease ontology annotations
Evidence codes: ISO sequence orthology

Genes annotated directly (1):
- Epb41 (erythrocyte membrane protein band 4.1): ISO from CTD; ISO from OMIM; ISO from ClinVar PMID:25741868

Identifier: DOID:9005732
Synonyms: 4.1-Minus Trait; 4.1- TRAIT; EL1; Elliptocytosis, Rhesus-Linked Type; EPB41-RELATED DISORDER; Protein 4.1 of Erythrocyte Membrane, Defect of
Parent terms: is a hereditary elliptocytosis
